Organism: Danio rerio
Source: Alliance of Genome Resources curated wild-type expression
Aspect: zebrafish anatomy

Genes expressed here (3):
- epha7 (eph receptor A7): (Gastrula:Bud, RNA in situ) PMID:8806819
- tpbg1b (trophoblast glycoprotein 1b): (Segmentation:1-4 somites, RNA in situ) PMID:22100263
- wnt4 (wingless-type MMTV integration site family, member 4): (Segmentation:1-4 somites, RNA in situ) PMID:8541205

Structure: forebrain midbrain boundary neural keel
Portion of anterior neural keel that gives rise to the forebrain midbrain boundary neural rod.
Identifier: ZFA:0007027
Synonyms: diencephalic-mesencephalic boundary neural keel
Parent terms: is a anatomical entity; is a anatomical line; part of anterior neural keel
